Organism: Caenorhabditis elegans
Source: WormEnrichr library GO Biological Process AutoRIF Predicted zscore
Set type: genes predicted for the term from their co-expression with genes already linked to it

Genes (200):
isp-1, aqp-8, kdp-1, tpi-1, dlat-1, F45E1.4, anmt-2, cysl-2, gta-1, gdh-1, acs-14, C32F10.8, swt-7, har-1, ndua-13, bca-1, lpd-5, C17C3.1, slc-25A10, ldp-1, aqp-7, ZK1320.9, pgm-2, F32A11.1, eef-1B.2,
rhr-1, gcsh-2, ndub-11, T12B3.3, acaa-2, Y22D7AL.10, cyc-1, glt-1, atp-1, pdhb-1, B0250.5, F58F12.1, mrps-5, ZK809.8, kat-1, idhb-1, F46H5.3, pnp-1, asb-2, col-147, cri-3, gpi-1, pho-4, B0272.4, maoc-1,
T26C12.1, prdx-3, immt-1, acl-7, nstp-4, mrpl-37, ctl-1, aqp-10, pmt-1, ncx-1, atp-2, mmad-1, F13H10.8, ndub-5, cts-1, str-176, exc-15, Y82E9BR.3, Y69A2AR.18, ifb-2, R07E3.1, nduf-6, ndus-8, col-42, cox-6B,
R04B5.5, R04F11.2, adk-1, R53.4, C09G9.1, spig-11, mmcm-1, tyr-1, lbp-6, B0272.3, nduf-7, alh-1, acer-1, ucr-2.2, abhd-3.1, ipgm-1, mop-25.1, dlst-1, F32D8.12, E04F6.6, K02D10.1, K11D9.3, vha-14, nuo-6, F36A2.3,
mdh-2, daf-22, dbt-1, bckd-1A, Y70G10A.3, acs-11, gas-1, pgk-1, cah-4, ltah-1.1, alh-5, hadb-1, fbp-1, acdh-12, K11H12.8, enol-1, far-8, elo-1, phb-2, mecr-2, dhs-28, F01G4.6, scav-1, ptr-13, idhg-2,
cox-15, etfa-1, adah-1, ant-1.1, ras-2, pdha-1, ucr-2.1, hpo-8, aqp-1, semo-1, gpd-2, F52B11.2, adh-1, nduf-9, gpd-3, sptl-1, asg-2, gcst-1, pyp-1, ZK1321.4, R31.2, mev-1, vha-4, Y47G6A.22, sucl-1,
got-1.2, atp-4, zmp-3, timm-23, alh-12, nduf-11, hpd-1, misc-1, art-1, ola-1, alh-4, cox-5A, ndua-8, Y15E3A.4, idha-1, F09E5.3, atp-3, ucr-1, vha-1, nuo-4, bckd-1B, tric-1B.1, dif-1, ZK673.2, dld-1,
upp-1, ftn-2, ctl-2, T19D12.2, pdhk-2, let-754, sec-12, acs-2, spl-1, prdx-2, B0228.7, C46G7.2, mthf-1, F25E5.8, atp-5, acds-10, got-2.2, ppm-2, oatr-1, gst-42, W10C8.5, rer-1, acdh-9, famh-136, F38B2.4

Gene set: mitochondrial ATP synthesis coupled electron transport (GO:0042775)
